microRNA set: Ccdc144b
Species: Mus musculus
Database: miEAA, miRTarBase mature

microRNAs (3):
mmu-miR-466i-3p, mmu-miR-329-3p, mmu-miR-362-3p
